# programmed cell death involved in cell development

Organism: Gallus gallus
Source: Gene Ontology annotations
Aspect: biological process
Evidence codes: IBA biological aspect of ancestor

The activation of endogenous cellular processes that result in the death of a cell as part of its development.

Genes annotated directly (1):
- DNASE1L3 (deoxyribonuclease 1 like 3): involved in, IBA

Identifier: GO:0010623
Parent terms: is a programmed cell death; is a cellular developmental process; part of cell development
